Compound: MPT0G211
Species: Homo sapiens
Database: Probes & Drugs

Targets (12):
- HDAC11 (histone deacetylase 11): cellular pActivity 6.42
- HDAC7 (histone deacetylase 7): cellular pActivity 6.15
- HDAC3 (histone deacetylase 3): cellular pActivity 5.11
- HDAC10 (histone deacetylase 10): biochemical pActivity 5.01
- NCOR2 (nuclear receptor corepressor 2): cellular pActivity 5.11
- HDAC2 (histone deacetylase 2): cellular pActivity 4.9
- HDAC1 (histone deacetylase 1): biochemical pActivity 5.02; cellular pActivity 5.02
- HDAC4 (histone deacetylase 4): cellular pActivity 5.35
- HDAC9 (histone deacetylase 9): biochemical pActivity 5.82
- HDAC8 (histone deacetylase 8): cellular pActivity 5.92
- HDAC6 (histone deacetylase 6): biochemical pActivity 9.05; cellular pActivity 9.54
- HDAC5 (histone deacetylase 5): cellular pActivity 5.51
